GO term: microtubule severing
Species: Homo sapiens
Database: Gene Ontology annotations
Description: The process in which a microtubule is broken down into smaller segments. Severing enzymes remove dimers from the middle of the filament to create new ends, unlike depolymerizing kinesins that use ATP to uncap microtubules at their ends.
Identifier: GO:0051013
Parent terms: is a microtubule cytoskeleton organization
Aspect: biological process
Evidence codes: IBA biological aspect of ancestor; IDA direct assay; IEA electronic annotation; IMP mutant phenotype; TAS traceable author statement

Genes annotated directly (7):
- SPAST (spastin): involved in, IDA PMID:15716377; IDA PMID:16219033; IDA PMID:17389232; IMP PMID:21310966; 5 more
- FIGNL2 (fidgetin like 2): involved in, IMP PMID:25756798; IMP PMID:36523161; IBA; IEA
- KATNA1 (katanin catalytic subunit A1): involved in, IEA; IBA
- KATNAL2 (katanin catalytic subunit A1 like 2): involved in, IBA; IEA
- LZTS2 (leucine zipper tumor suppressor 2): involved in, IEA
- KATNAL1 (katanin catalytic subunit A1 like 1): involved in, IDA PMID:26929214; IEA; IBA
- KATNB1 (katanin regulatory subunit B1): involved in, IEA

Genes annotated directly: involved in, IBA (4):
DRC11, DRC11L, FIGN, FIGNL1
